Organism: Homo sapiens
Source: Harmonizome dataset GO Biological Process Annotations 2023
Set type: biological process
Association: gene-biological process associations from curated gene annotations
Measurement: association by literature curation

Genes (45):
- DIS3L (DIS3 like exosome 3'-5' exoribonuclease)
- DIS3 (DIS3 exosome endoribonuclease and 3'-5' exoribonuclease)
- ENTPD7 (ectonucleoside triphosphate diphosphohydrolase 7)
- EXOSC9 (exosome component 9)
- EXOSC1 (exosome component 1)
- EXOSC10 (exosome component 10)
- PNPT1 (polyribonucleotide nucleotidyltransferase 1)
- ENTPD4 (ectonucleoside triphosphate diphosphohydrolase 4)
- TREX1 (three prime repair exonuclease 1)
- NCBP1 (nuclear cap binding protein subunit 1)
- RNASE6 (ribonuclease A family member 6)
- FBH1 (F-box DNA helicase 1)
- TREX2 (three prime repair exonuclease 2)
- PPP1R8 (protein phosphatase 1 regulatory subunit 8)
- DFFB (DNA fragmentation factor subunit beta)
- ISG20 (interferon stimulated exonuclease gene 20)
- EXOSC7 (exosome component 7)
- PABPC4 (poly(A) binding protein cytoplasmic 4)
- SIDT2 (SID1 transmembrane family member 2)
- RNASET2 (ribonuclease T2)
- APEX1 (apurinic/apyrimidinic endodeoxyribonuclease 1)
- MUS81 (MUS81 structure-specific endonuclease subunit)
- XRN2 (5'-3' exoribonuclease 2)
- EXOSC3 (exosome component 3)
- DNASE1 (deoxyribonuclease 1)
- SUPV3L1 (Suv3 like RNA helicase)
- EXOSC6 (exosome component 6)
- RNASE3 (ribonuclease A family member 3)
- SETMAR (SET and mariner transposase domain methyltransferase)
- EXOSC8 (exosome component 8)
- REXO4 (RNA exonuclease 4)
- EXOSC2 (exosome component 2)
- RNASEH2B (ribonuclease H2 subunit B)
- DNASE1L3 (deoxyribonuclease 1L3)
- RNASEH1 (ribonuclease H1)
- DNASE1L2 (deoxyribonuclease 1 like 2)
- RNASEH2C (ribonuclease H2 subunit C)
- RNASE2 (ribonuclease A family member 2)
- DNASE1L1 (deoxyribonuclease 1 like 1)
- NUDT15 (nudix hydrolase 15)
- RNASEH2A (ribonuclease H2 subunit A)
- MTREX (Mtr4 exosome RNA helicase)
- HNRNPD (heterogeneous nuclear ribonucleoprotein D)
- EXOSC5 (exosome component 5)
- EXOSC4 (exosome component 4)

Gene list: nucleobase-containing compound catabolic process
The chemical reactions and pathways resulting in the breakdown of nucleobases, nucleosides, nucleotides and nucleic acids. (Gene Ontology, GO_0034655)
Link: http://amigo.geneontology.org/amigo/term/GO_0034655
